Organism: Saccharomyces cerevisiae S288C
Source: Gene Ontology annotations
Aspect: biological process
Evidence codes: IGI genetic interaction; IMP mutant phenotype

Genes annotated directly (2):
- GPA2 (guanine nucleotide-binding protein subunit alpha): involved in, IMP PMID:10655215
- GPR1 (Gpr1p): involved in, IMP PMID:10655215; IGI with GPA2 PMID:9813141; IMP PMID:9813141

Further genes annotated to more specific terms (6):
YCK2, GPB2, GPB1, YCK1, RGT2, SNF3

GO term: hexose mediated signaling
The series of molecular signals mediated by the detection of hexose.
Identifier: GO:0009757
Synonyms: hexose mediated signalling
Parent terms: is a sugar mediated signaling pathway; part of cellular response to hexose stimulus
Child terms with annotated genes: glucose mediated signaling pathway (8)
